positive regulation of cellular defense response
Homo sapiens, Gene Ontology annotations

Any process that activates or increases the frequency, rate or extent of cellular defense response.

Identifier: GO:0010186
Synonyms: positive regulation of cellular defence response; up regulation of cellular defense response; up-regulation of cellular defense response; upregulation of cellular defense response
Parent terms: is a regulation of cellular defense response; is a positive regulation of defense response
Regulates: positively regulates cellular defense response
Aspect: biological process
Evidence codes: ISS sequence or structural similarity

Genes annotated directly (1):
- IL33 (interleukin 33): acts upstream of or within, ISS
